Organism: Homo sapiens
Source: DISEASES (Jensen lab), knowledge channel; confidence from 1 to 5

Genes annotated directly (1):
- MFGE8 (milk fat globule EGF and factor V/VIII domain containing): confidence 4, AmyCo

Term: Medin Amyloidosis
Identifier: AmyCo:40
